Organism: Homo sapiens
Source: MSigDB 2026.2.Hs, Human Phenotype Ontology

Members (122):
IL12A, MVK, NCKAP1L, TNFSF15, NSMCE3, IRF5, KRT74, GPR35, MYD88, POU2AF1, ITGAV, IKZF2, DRG1, MUC5B, PGM3, SEC61A1, GPC3, IL2RA, IFIH1, KLHDC8B, VPS33A, FOXP3, TERC, SETX, CCND1,
CARD11, PSTPIP1, CASP10, CARD9, IL6R, SLC19A1, TGFB1, ALB, UNG, DOCK8, POMP, MAN2B2, FAS, STING1, MST1, NRAS, ARPC5, NLRP1, CDSN, RAG1, KRT9, DOCK11, ELANE, DMRT2, WAS,
CD247, IL6ST, SFTPA2, CD40, SPINK5, ADAM17, PIK3CD, CD3D, GPC4, AICDA, FASLG, CD40LG, COPZ1, TCF4, PIK3R1, NHEJ1, SLC7A7, SPPL2A, IL2RB, LIG4, SH2D1A, PEPD, TPP2, DSG1, STAT6,
XIAP, STAT3, COL7A1, ADA, VPS45, IL7R, SEMA4D, CD3E, PSMB8, ITPR3, IL2RG, EGFR, IFNGR1, GTF2H5, SCARB2, IL21, GBA1, OTULIN, CARD10, COL1A1, IRAK4, TRAF3, IL12RB1, ZNF341, SPIB,
TERT, FLT3LG, IRF1, EXTL3, HLA-DRB1, MMEL1, TYK2, SFTPC, PRKCD, DCLRE1C, POLD3, PDCD1, DNMT3B, RASGRP1, IKBKG, TNPO3, IPO8, RAG2, NFKBIA, STAT5B, STIM1, PSMB4

Set: HP_INCREASED_CIRCULATING_IMMUNOGLOBULIN_CONCENTRATION
Increased circulating immunoglobulin concentration. An increased level of gamma globulin (immunoglobulin) in the blood. [https://orcid.org/0000-0002-0736-9199]
Exact source: HP:0010702
